# Saos-2

Organism: Homo sapiens
Source: Harmonizome dataset GDSC Cell Line Gene Expression Profiles
Set type: cell line
Association: gene-cell line associations by differential expression of gene across cell lines
Measurement: gene expression by microarray

Human osteogenic sarcoma, established from the primary osteogenic sarcoma of an 11-year-old Caucasian woman in 1973. (BRENDA Tissue and Enzyme Source Ontology, BTO_0000971)

High expression (163):
ALPL, PTH1R, IBSP, USP33, PTBP2, ZZZ3, EPYC, DYRK2, PRELP, FANCC, GALNS, CAV3, NUP62, MCM3AP, AKAP11, PTCH1, ASPSCR1, SATB2, AGL, MYL1, SLN, AJAP1, SDF4, GLI2, SMPD3,
CUL3, HSPB7, FUBP1, RFC1, MEPE, HS2ST1, MED13, EPHA5, HAPLN1, COLQ, KRABD4, GLMN, RGCC, CDK18, ANOS1, PIGK, PXMP2, LRRC15, PIAS3, LOC202181, RWDD3, HELZ, TBC1D19, DONSON, SMC5,
PHF20L1, ELF2, SNX4, TM2D3, EXTL2, SEC14L1, PLOD1, ITGA4, XIST, CDC7, UBA2, RPS6KB1, PCOLCE, ENTPD3, PFN2, CLOCK, RUNX2, SEMA6D, KLK3, KIFAP3, COL5A2, PPP2R5C, FBXO9, CAMK1, NAA16,
CREB3L1, ZNF302, COL5A1, TTLL7, FAF1, MAP3K4, SUSD5, ENPP2, CDC42EP3, SRSF4, WNT11, DENND2A, FBN2, YTHDF2, SHOX2, COL11A2, CAND1, ZFAND5, TAB2, COL11A1, NUP85, TUT4, WBP4, PRKD3, JAG2,
TG, CCDC102B, KDM5C, HSPB3, VPS54, MEF2A, FANCL, TAF2, KCNN3, TBK1, MAN1C1, STON1, HYAL4, MRC2, TRPS1, BMP1, DYNC1I1, PLS3, DLX5, SALL1, CHD1L, RANBP17, EVI5, SCN1A, SGCB,
TMEM50A, PPP1R8, FAT4, GLRB, PER3, GTF3C1, NOTCH2NLA, FMR1, FRAS1, HNRNPR, RBM5, EXOG, ACADM, RNF115, TENT5A, MXRA8, GZMB, EFHD2, RAF1, COL10A1, TRMT13, MTRF1, ADNP, CTNNB1, RPS6KA6,
DLX4, DTX4, EGLN3, MYL3, HLTF, FBXL5, SUPT16H, ZFHX4, GPSM2, CCN4, RAB28, VPS13A, GREM1

Low expression (439):
TRIP4, DRG2, PHF20, LOC390998, PSMF1, UQCRFS1, GET3, HEATR1, TGM4, SNAPC5, ZIC3, TFB2M, RAB20, PPIH, RGS9, TREM1, RASSF4, ZNRD2, SLC1A2, ZSCAN16, NUP133, ZP4, LYZL6, WARS1, NSFL1C,
RHAG, KDM4A, GNG3, SPTBN4, GGPS1, KCNE5, C8G, AMN, PCDHA2, TSNAX, CHD2, CCND1, GPR45, DIABLO, DRD5, HSD3B2, GDAP1L1, GPR132, GPR137B, TTLL2, COG2, ARHGAP6, GPR32, EDC3, BTK,
CTNNBL1, IMPG2, MOCS3, ADGRE5, CDK5R2, IL2RA, ADGRE1, GNPAT, NEK11, PARL, LILRA2, E2F4, ADCYAP1R1, HNF4G, GRAP, CD207, EVI2B, LPCAT3, GRIP1, GARS1, FASTKD4, UGT2A1, DUSP9, MBP, SWAP70,
DUSP12, SLC5A1, HAND2, ENTPD1, TBCE, PNLIP, UTF1, CARS1, NOX1, OR2H1, GPR63, POP4, PKP3, SLC4A5, TOMM70, MRPS17, BLCAP, ABAT, HBD, YBX1, HSD17B14, RNFT2, SHANK1, PSG3, PTPRJ,
PHB2, GDPD3, CNTF, HCRTR1, CST2, PKP2, RBPJL, PTK2B, OLFML1, L3MBTL1, EMCN, ATP6V1H, EIF3K, CCR6, CNTN2, RASGRP1, PSPN, KCNQ1DN, ZNF750, MYOD1, PAX5, EMG1, SLC30A3, RASAL1, CCR8,
RAPGEF3, PROP1, CRYM, NSG2, PCNX2, PYY2, MED8, LYPLA1, THG1L, SCAND1, CER1, MAPK4, CD177, BOK, EMX2, IL18RAP, DRC3, MYCT1, GATA1, ZNF85, TXK, PLA2G6, UPK1A, TCEA1, TESMIN,
NSUN3, N4BP3, SLC25A23, ASS1, TBL3, DLG3, VGLL1, HSD11B1, DPH2, EBNA1BP2, CAB39L, F11R, CD74, CA8, FBXL14, PPBPP2, ECSIT, PDPR, NLGN3, CFP, CXCL3, SHOX, CD40, AQP8, AIMP2,
DUX1, F11, SLC25A42, FUT1, PRODH, CCL8, P2RX2, OR3A2, TJP3, BFSP2, PAGE1, SNUPN, RDH16, TAF10, SORL1, LCMT1, SCN3B, IGBP1, KLK8, ZNF444, NGB, KRT34, BPNT1, AKAP8, PCDHB8,
SLC2A4, CLCA4, GRIA2, PDE1A, MRPL15, TERF2, LST1, DUSP6, PSD4, NTSR1, HTR1E, SLC2A9, GABRA6, STAT2, PARD6A, TRIB3, LGI1, B3GNT3, TUBAL3, SKIC2, ARHGEF5, COX5A, SMG7-AS1, OR1F1, STAP2,
BRINP2, FH, PDE10A, ERAL1, MTFR1, URB2, GLP2R, SARAF, ZNF81, TRIAP1, MAP7, SPATA2, REG3A, XCL1, TIMM44, RBM17, ALG3, UTP14A, GJB3, PF4, SLC15A3, NPM3, SCAMP2, RBMY2FP, COMMD9,
KIAA1614, PIGB, NDUFA9, EXTL1, H3C12, FOXJ3, CXCL10, FBXO24, FNDC8, GCM2, ARF1, IMP3, GABRB1, IL13RA2, TNP1, RPUSD2, CYBA, PCNP, GPR143, EFCC1, FEZ1, FGF21, ABCG1, VWF, PLA1A,
COQ7, IDO1, LTB, MRPL46, DLGAP2, KCNC4, SLC52A1, FOXB1, LRTM1, CCR10, GFRA3, KIR3DX1, FOLR3, CA6, GP1BA, SLC1A7, SHMT2, SAGE1, ADH1A, IMP4, SLC17A3, PLPBP, DOHH, TREML2, CDKN2B,
HOXB8, ACF, TMX2, NFIB, CORO2A, CCL13, ETV7, IL17RA, TMEM143, ARSF, EPRS1, KRT7, EDDM3A, KRT15, CXCR5, ELN, AGXT, GOT1, SPMAP2, ERLIN2, CCL1, MAN2C1, EBF2, MRPS18A, NIT2,
VIL1, HOXB13, JADE2, SCO2, LOC57399, GFAP, TBX4, GZMM, SIGLEC9, KIAA0087, EIF1, CNOT7, SNTG2, SNCB, CHMP2A, ESRRB, PCOTH, RPL24, HACL2, TLR6, AKR1C3, GJC2, TKTL1, SLC3A2, CD68,
EPHX2, CAMK2A, HAVCR1, TPCN1, MCHR1, PTPN2, ISYNA1, MAP3K5, KIR3DL1, PARD6B, EMC6, CLP1, TOMM20, FUT3, ZNF467, SMS, AOC3, CES2, ZRSR2P1, CA4, COASY, B3GAT1, COL9A3, GDF10, ELOVL2,
DLEC1, DHRS2, ABCF2, CDS1, COL4A5, YARS2, SEMA6C, CD72, PLA2G4C, LAMA1, MSLN, POLM, NKG7, CCND2, C4BPB, PLEKHB2, NDUFV1, TRMT112, MAP3K11, DKK4, INSL6, CHODL, PNPO, GRIN2C, TSPO2,
PGLS, GML, ALPP, HEXIM1, MFHAS1, RPL39L, CACNA1F, PUS3, PPCS, ZNF154, FKBP6, GPR137, CA7, DUSP4, ARIH1, UPB1, PDC, BRMS1, LALBA, PDSS1, TUFM, UBASH3A, GCG, SEC14L4, AMPD1,
AOX1, SHC3, KCNK2, GOSR2, AKR1C1, CALCRL, GFRA1, AMPD3, BGLAP, SLCO3A1, TNNT1, MFNG, FLOT2, L1CAM
